Gene list: miRNA processing
Species: Homo sapiens
Database: Harmonizome dataset GO Biological Process Annotations 2023
Description: Cleavage of stem-loop RNA precursors into microRNAs (miRNAs), a class of small RNAs that primarily silence genes by blocking the translation of mRNA transcripts into protein. (Gene Ontology, GO_0035196)
Link: http://amigo.geneontology.org/amigo/term/GO_0035196
Set type: biological process
Association: gene-biological process associations from curated gene annotations
Measurement: association by literature curation

Genes (33):
- ADAR (adenosine deaminase RNA specific)
- AGO1 (argonaute RISC component 1)
- AGO2 (argonaute RISC catalytic component 2)
- AGO3 (argonaute RISC catalytic component 3)
- AGO4 (argonaute RISC component 4)
- BCDIN3D (BCDIN3 domain containing RNA methyltransferase)
- DDX5 (DEAD-box helicase 5)
- DGCR8 (DGCR8 microprocessor complex subunit)
- DICER1 (dicer 1, ribonuclease III)
- DROSHA (drosha ribonuclease III)
- GARS1 (glycyl-tRNA synthetase 1)
- HNRNPA2B1 (heterogeneous nuclear ribonucleoprotein A2/B1)
- LIN28A (lin-28 RNA binding posttranscriptional regulator A)
- LIN28B (lin-28 RNA binding posttranscriptional regulator B)
- METTL3 (methyltransferase 3, N6-adenosine-methyltransferase complex catalytic subunit)
- NCBP1 (nuclear cap binding protein subunit 1)
- NCBP2 (nuclear cap binding protein subunit 2)
- PRKRA (protein activator of interferon induced protein kinase EIF2AK2)
- PUM1 (pumilio RNA binding family member 1)
- PUM2 (pumilio RNA binding family member 2)
- PUS10 (pseudouridine synthase 10)
- SMAD2 (SMAD family member 2)
- SMAD3 (SMAD family member 3)
- SNIP1 (Smad nuclear interacting protein 1)
- SPOUT1 (SPOUT domain containing methyltransferase 1)
- SRRT (serrate, RNA effector molecule)
- SRSF3 (serine and arginine rich splicing factor 3)
- TARBP2 (TARBP2 subunit of RISC loading complex)
- TRIM71 (tripartite motif containing 71)
- TUT4 (terminal uridylyl transferase 4)
- TUT7 (terminal uridylyl transferase 7)
- ZC3H7A (zinc finger CCCH-type containing 7A)
- ZC3H7B (zinc finger CCCH-type containing 7B)
